VU 0255035
Homo sapiens, Probes & Drugs

Targets (5):
- CHRM5 (cholinergic receptor muscarinic 5): antagonist; biochemical pActivity 5.6
- CHRM1 (cholinergic receptor muscarinic 1): antagonist; biochemical pActivity 7.8; cellular pActivity 6.16
- CHRM4 (cholinergic receptor muscarinic 4): antagonist; biochemical pActivity 5.9
- CHRM2 (cholinergic receptor muscarinic 2): antagonist; biochemical pActivity 6.2
- CHRM3 (cholinergic receptor muscarinic 3): antagonist; biochemical pActivity 6.1
